# hemolytic anemia

Organism: Mus musculus (genes given as human orthologs)
Source: Harmonizome dataset MPO Gene-Phenotype Associations
Set type: phenotype
Association: gene-phenotype associations from phenotyping studies of knockout mice
Measurement: association by various assays depending on phenotype

A type of anemia caused by premature destruction of red blood cells (hemolysis). (Human Phenotype Ontology, HP_0001878)

Genes (32):
ABCG5, ADD1, ANK1, C3, CD47, CD59, EPB41, FCER1G, FCGR1A, FCGR2A, FOXO3, HBA1, HK1, HLA-DQB1, IL2, IL2RA, IL2RB, LAT, LCAT, LDHA, NFE2L2, PKLR, PRDX1, PRDX2, PRKAA1,
PRKAG1, SLC20A1, SLC4A1, SPTA1, SPTB, TPI1, UROS

Link: http://www.informatics.jax.org/searches/Phat.cgi?id=MP:0001585
